Transcription factor: ZNF462 (zinc finger protein 462)
Species: Homo sapiens
Database: DoRothEA, low-confidence levels D and E
Confidence scale: A (highest, curated) to E (lowest, predicted from motifs or co-expression)

Confidence E, positive mode of regulation (136):
GTF3C1, RUNX1T1, CCDC191, GLI2, MAML2, CNIH4, TMOD2, CPT1C, ZNF521, TRAK1, BBS9, CYP39A1, MPHOSPH9, BTN3A3, CIT, TNFRSF19, ZSWIM5, NAV3, POPDC2, TRIM2, SLC16A2, MAP3K4, ARHGEF28, ABI2, ZNF808,
ZBTB20, CCSER1, ZNF714, PGAP2, ZNF334, DNALI1, KLF8, PPIP5K1, RNF207, RHOJ, TJP1, SLX4IP, PTGFRN, PLXNB3, NICN1, SPG11, MTSS2, SPTAN1, STAU2, AARS2, ZNF667, UBAP2, GIT2, FAM13C, ARMCX1,
COL21A1, TRERF1, ERMP1, CLIP3, ARK2C, RAD54B, OGFRL1, EPHB3, FBXW7, ZEB2, NYNRIN, BBS2, CCDC125, SRGAP3, ZNF827, FAM120C, TTC28, PFKM, ZNF618, STOX2, DISP1, ZMYM3, ZNF138, RARB, DST,
VPS52, PCBD2, FERMT1, NUDT6, SKIDA1, TCHP, DNAI7, ZNF445, NFIB, PDZRN3, ATCAY, CPEB3, TET1, ZNF229, ASTN2, RASAL2, PPFIBP1, RAD23A, TNRC6B, ADD3, EPHX2, SH3PXD2A, LRP6, FIGNL1, RBFOX2,
TM7SF3, ATXN1, SESN3, NEK9, FOCAD, PTK7, ACOT11, MLLT10, PLEKHH1, ACAD10, FIGN, KIAA0825, ATF7IP, ZNF532, BLCAP, HERC6, AFAP1, GRAMD1B, MEIS2, TMEM65, MAP1A, CDON, OPHN1, GALT, KAT6B,
FGD6, ARHGAP28, TBC1D19, SEMA6A, MPPED2, SHPRH, TMEM178B, ZNF90, FAM111A, ESYT3, KIAA1614
